caudal mesonephric tubule
Mus musculus, Alliance of Genome Resources curated wild-type expression

Identifier: EMAPA:30571
Parent terms: part of mesonephric tubule
Child terms with annotated genes: caudal mesonephric tubule of male (9); caudal mesonephric tubule of female (10)
Aspect: anatomical structure

Genes expressed here (44):
- Acaa1b (acetyl-Coenzyme A acyltransferase 1B): (TS17, RNA in situ)
- Adamts5 (ADAM metallopeptidase with thrombospondin type 1 motif 5): (TS17, RNA in situ); (TS17, RNA in situ) PMID:21491542
- Ano1 (anoctamin 1, calcium activated chloride channel): (TS17, RNA in situ) PMID:21491542; (TS17, RNA in situ)
- Cbln4 (cerebellin 4 precursor protein): (TS17, RNA in situ) PMID:21491542
- Ccdc91 (coiled-coil domain containing 91): (TS17, RNA in situ) PMID:21491542
- Ccne2 (cyclin E2): (TS17, RNA in situ) PMID:21491542; (TS17, RNA in situ)
- Cdh4 (cadherin 4): (TS17, RNA in situ) PMID:21491542; (TS17, RNA in situ)
- Clp1 (CLP1, cleavage and polyadenylation factor I subunit): (TS17, RNA in situ) PMID:21491542; (TS17, RNA in situ)
- Col9a1 (collagen, type IX, alpha 1): (TS17, RNA in situ) PMID:21491542
- Cpb2 (carboxypeptidase B2): (TS17, RNA in situ) PMID:21491542
- Crym (crystallin, mu): (TS17, RNA in situ) PMID:21491542
- Cthrc1 (collagen triple helix repeat containing 1): (TS17, RNA in situ)
- Ctxn3 (cortexin 3): (TS17, RNA in situ) PMID:21491542
- Dkk1 (dickkopf WNT signaling pathway inhibitor 1): (TS17, RNA in situ); (TS17, RNA in situ) PMID:21491542
- Enpep (glutamyl aminopeptidase): (TS17, RNA in situ) PMID:21491542
- Epha4 (Eph receptor A4): (TS17, RNA in situ) PMID:21491542
- Gja1 (gap junction protein, alpha 1): (TS17, RNA in situ); (TS17, RNA in situ) PMID:21491542
- Greb1 (gene regulated by estrogen in breast cancer protein): (TS17, RNA in situ); (TS17, RNA in situ) PMID:21491542
- Jag1 (jagged 1): (TS17, RNA in situ) PMID:21491542
- Lama1 (laminin, alpha 1): (TS17, RNA in situ) PMID:21491542; (TS17, RNA in situ)
- Lamb1 (laminin B1): (TS17, RNA in situ) PMID:21491542
- Lhx1 (LIM homeobox protein 1): (TS17, RNA in situ) PMID:21491542; (TS17, RNA in situ)
- Lims1 (LIM and senescent cell antigen-like domains 1): (TS17, RNA in situ)
- Ltbp1 (latent transforming growth factor beta binding protein 1): (TS17, RNA in situ) PMID:21491542
- Mfap3 (microfibrillar-associated protein 3): (TS17, RNA in situ) PMID:21491542; (TS17, RNA in situ)
- Mtap (methylthioadenosine phosphorylase): (TS17, RNA in situ); (TS17, RNA in situ) PMID:21491542
- Npy (neuropeptide Y): (TS17, RNA in situ) PMID:21491542; (TS17, RNA in situ)
- Osr2 (odd-skipped related 2): (TS17, RNA in situ) PMID:21491542
- Papss2 (3'-phosphoadenosine 5'-phosphosulfate synthase 2): (TS17, RNA in situ); (TS17, RNA in situ) PMID:21491542
- Pax8 (paired box 8): (TS17, RNA in situ) PMID:21491542
- Pcnt (pericentrin (kendrin)): (TS17, RNA in situ); (TS17, RNA in situ) PMID:21491542
- Pcsk9 (proprotein convertase subtilisin/kexin type 9): (TS17, RNA in situ); (TS17, RNA in situ) PMID:21491542
- Pdgfa (platelet derived growth factor, alpha): (TS17, RNA in situ) PMID:21491542
- Pepd (peptidase D): (TS17, RNA in situ) PMID:21491542; (TS17, RNA in situ)
- Pou3f3 (POU domain, class 3, transcription factor 3): (TS17, RNA in situ) PMID:21491542
- Rhoa (ras homolog family member A): (TS17, RNA in situ) PMID:21491542
- Rps6ka6 (ribosomal protein S6 kinase A6): (TS17, RNA in situ); (TS17, RNA in situ) PMID:21491542
- Srrd (SRR1 domain containing): (TS17, RNA in situ)
- Svopl (SV2 related protein homolog (rat)-like): (TS17, RNA in situ); (TS17, RNA in situ) PMID:21491542
- Tgfbr1 (transforming growth factor, beta receptor I): (TS17, RNA in situ) PMID:21491542; (TS17, RNA in situ)
- Tmem100 (transmembrane protein 100): (TS17, RNA in situ); (TS17, RNA in situ) PMID:21491542
- Vcan (versican): (TS17, RNA in situ) PMID:21491542; (TS17, RNA in situ)
- Wnt4 (WNT family member 4): (TS17, RNA in situ) PMID:21491542
- Wt1 (WT1 transcription factor): (TS17, RNA in situ) PMID:21491542

Further genes annotated to more specific terms (9):
Axin2, Cd24a, Cdkn1a, Col18a1, Egfl6, Gpd1, Igfbp7, Slc27a2, Tgm5
